Organism: Saccharomyces cerevisiae S288C
Source: Saccharomyces Genome Database phenotype annotations

Genes whose perturbation gives this phenotype (3):
- GUT2 (glycerol-3-phosphate dehydrogenase): null, classical genetics, decrease in the Vmax for glycerol uptake relative to wt PMID:10931309
- GUP1 (O-acyltransferase): null, classical genetics, 26% decrease in the Vmax for glycerol uptake relative to wt PMID:10931309
- GUT1 (glycerol kinase): null, classical genetics, decrease in the Vmax for glycerol uptake relative to wt PMID:10931309

Phenotype: nutrient uptake: decreased (glycerol)
Parent terms: is a nutrient uptake: decreased
